abnormal atrioventricular valve morphology
Mus musculus (genes given as human orthologs), Harmonizome dataset MPO Gene-Phenotype Associations

any structural anomaly of the valves that gate the flow of blood from the atria into the ventricles (Mammalian Phenotype Ontology, MP_0002745)

Link: http://www.informatics.jax.org/searches/Phat.cgi?id=MP:0002745
Set type: phenotype
Association: gene-phenotype associations from phenotyping studies of knockout mice
Measurement: association by various assays depending on phenotype

Genes (48):
ADAM17, ADAM19, ARSB, CC2D2A, CCN1, CITED2, CNTRL, COL18A1, CREBBP, CXCR4, DNAH11, DNAH5, DOCK1, EFNA1, EFNB2, ERBB3, FBN1, FGFRL1, FLNA, GATA4, GJA5, GPC3, HBEGF, HEY2, HHEX,
IDUA, IGF2R, KL, LEFTY1, LEFTY2, MEGF8, MMP21, NF1, NFATC1, NTF3, NTRK3, PAX3, PDLIM7, PITX2, PKD1, PTPN11, RXRA, SH3PXD2B, SIRT1, SMAD6, TGFB2, TLL1, ZFPM2
